juxtaglomerular apparatus
Homo sapiens, Harmonizome dataset TISSUES Text-mining Tissue Protein Expression Evidence Scores

The juxtaglomerular apparatus is a microscopic structure in the kidney, which regulates the function of each nephron. The juxtaglomerular apparatus is named for its proximity to the glomerulus. It is found between the vascular pole of the renal corpuscle and the returning distal convoluted tubule of the same nephron. This location is critical to its function in regulating renal blood flow and glomerular filtration rate. The three cellular components of the apparatus are the macula densa, extraglomerular mesangial cells, and juxtaglomerular cells. (BRENDA Tissue and Enzyme Source Ontology, BTO_0005157)

Set type: tissue
Association: protein-tissue associations from automated text-mining of biomedical literature
Measurement: association by text-mining

Genes (334):
REN, FLG, ENO2, PTGS2, CD68, LORICRIN, SLC12A1, AVP, ACE, AGT, NOS1, TALDO1, CA4, IVL, GJA5, DCX, GFAP, LYZ, NPPA, CNFN, NOS3, CALB1, KRT2, RBFOX3, CA14,
SLITRK2, DNAH8, SYP, MB, CALB2, AQP2, GJA4, PLBD2, KRT1, B3GAT1, UMOD, ACP3, FOS, CALM2, CALM3, CALM1, TFE3, KCNJ1, ESCO2, SOD2, PTGES, PTGER4, CTSB, ADORA1, PTGS1,
FOXO4, FSTL5, NPY, PQBP1, MLANA, CD34, MRS2, BSND, BARHL1, ABT1, TP53, INHA, DECR1, GJC1, PCNA, NIPAL4, ANKK1, CASP14, OLIG2, NGFR, TGM1, FXYD2, KRT10, PRKG2, NTAN1,
ELL, FLG2, KRT16, MBP, CASP3, TCHH, NGF, MIB1, PTH, GAD2, FXYD1, AGTR1, DOP1B, HAVCR1, PRKG1, PVALB, ENPEP, GJA1, YY2, TH, PGM1, NOX4, CA13, NT5E, TNPO2,
G6PD, KCNA7, HRNR, BDNF, SNAP23, SIGLEC10, SLC4A2, PRCC, SUCNR1, B3GLCT, SLC9A2, SLC9A9, HADHB, SLC12A3, NR1H3, PLCD1, SSTR3, F8, TGFB1, OCLN, HIVEP3, XAF1, SERPINB1, ATP6AP2, FXYD4,
KRT7, ALB, COX11, FXYD7, PRKAB1, POMC, SLC9A5, SLC9A6, KRT33A, GRM8, SLC6A12, THY1, ZRANB2, VIM, GUCY2C, PMM2, NPR1, CTSD, ENO1, PLB1, TECTA, KRT8, JUN, CASR, PROS1,
EDA, CLDN1, NENF, NR1D1, CLDN7, TNPO3, S100A6, IDH1, CDKN2A, TNPO1, DSG1, FFAR3, TARDBP, PLA2G4A, S100A9, AVPR2, SLC1A6, ADO, GJB4, TJP1, PLP2, WNK4, DGKE, DDAH1, CYP2U1,
B4GALNT1, HTR1A, INCA1, ARHGEF25, KITLG, C9orf72, CRYAB, DUSP16, NES, CSTA, PTHLH, RICTOR, INS, RNASEH2A, STXBP1, ALPG, ALPL, ALPP, AGTRAP, ACHE, ASPSCR1, GCG, GDI1, LGALS3, RELN,
PDYN, COL1A1, DAOA, DUSP8, REG1B, SLC9A1, ADCY2, PTCH1, VIP, CEBPZ, VDR, PDE8A, SOX10, TEP1, UNK, SLC4A8, PCSK1N, PCSK1, MAP2, PYY, KRT20, PTGIR, PSPC1, SLC26A6, JUNB,
ADM, NEUROG2, CYBA, TAC1, CLDN4, ST8SIA6, ADSL, KNG1, YIPF2, SLC9A3, SLC26A7, GET1, CYP2S1, PSAP, DES, CDK5, NTF3, SLC5A3, CA3, KLK7, FGD1, DDC, PRKAG2, KCNH6, PCSK6,
SLC6A15, SST, ANXA5, SLC12A2, SLC5A4, COL4A4, POU3F3, SCNN1A, SLC5A1, SLC5A2, PTGER3, IFT88, WTIP, STC1, PRNP, IDH3G, PTGES2, IDH3A, KCNA6, FUT6, IDH3B, STYK1, AVPR1A, PLOD2, NOX1,
SLC8A1, DDR2, MME, COL4A5, ATP6V0A1, ACTB, CYP11B2, SDHAF2, ACTG1, CA9, ACSL4, NELL2, SIX4, PDHX, STX3, ODF1, CDH1, UGT2A1, CTSH, KLK1, FIG4, TERF2, MAPT, BCL2L1, ANXA1,
QPRT, PRMT1, NR2E1, GRM2, SCNN1B, WNK1, NAPEPLD, AQP1, KRT5, H3-7, H3-3A, H3-3B, PAGE5, FAIM2, ATP11A, SON, DFFA, UBA52, TGM5, IL2, WT1, HTR1D, ASPN, CHGA, TENT4A,
DSC1, HCN1, TMTC1, GPX1, SS18, IQGAP1, NR3C1, CTNNA2, GPX5
